Organism: Mus musculus
Source: Rat Genome Database disease ontology annotations
Evidence codes: IDA direct assay; IMP mutant phenotype; ISO sequence orthology

Genes annotated directly (17):
- H2-Q4 (histocompatibility 2, Q region locus 4): ISO PMID:16899524
- Cd59b (CD59b antigen): ISO PMID:16751365
- Ccl3 (C-C motif chemokine ligand 3): ISO PMID:12144807
- Ccr5 (C-C motif chemokine receptor 5): ISO PMID:15790900
- Cfb (complement factor B): ISO PMID:22714898; ISO PMID:6610667
- Tlr2 (toll-like receptor 2): ISO PMID:17389503
- Tlr4 (toll-like receptor 4): IMP PMID:21264236; ISO PMID:17389503
- Ccr1 (C-C motif chemokine receptor 1): ISO PMID:11687534
- Il1rn (interleukin 1 receptor antagonist): ISO PMID:19693263
- Cfh (complement component factor h): ISO PMID:22714898
- Nos2 (nitric oxide synthase 2, inducible): ISO PMID:21976127
- Cd59a (CD59a antigen): ISO PMID:16751365
- Tnf (tumor necrosis factor): ISO PMID:15851552
- H2-M2 (histocompatibility 2, M region locus 2): ISO PMID:16899524
- C3 (complement component 3): ISO PMID:16751365; ISO PMID:6610667
- Ccl2 (C-C motif chemokine ligand 2): ISO PMID:16950632; ISO PMID:9404715 | susceptibility, ISO PMID:16280979
- Ifng (interferon gamma): IDA PMID:10227812

Shown not to apply (2):
- C2 (complement C2): no association, ISO PMID:22714898
- Cfb : no association, ISO PMID:22714898

Further genes annotated to more specific terms (70):
Slc11a1, Thbd, Cxcl15, Itga2, H2-Eb1, Abcb1a, Nod2, Il23r, Nos3, Mbl2, Il1b, Vegfa, Fas, Serpine1, Adipoq, Dhcr7, Vwf, Il18, Proz, Ikbkg, Irf8, Il10, Il21r, Tnfrsf1a, Cpb2,
Itgam, Tlr3, Stat4, Il17a, Ahr, Pstpip1, Tgfb1, Mefv, Cdk6, Icam1, Sod1, Ace, Cyp1a1, Mmp2, Il1a, H2-M5, Erap1, Itgb2, Vdr, Apob, Cd40lg, Pon1, Vim, Cat, Nat2,
Mir155, Hmox1, Stat3, Il4, Edn1, Fcgr4, Mmp9, Il6, Akr1b1, Il2, Apoa1, Serpinf1, Fut2, H2-Ab1, Ctla4, Ptpn22, Crp, Nlrp3, Itgal, Il18r1

Disease: anterior uveitis
Inflammation of the anterior uvea comprising the iris, angle structures, and the ciliary body. Manifestations of this disorder include ciliary injection, exudation into the anterior chamber, iris changes, and adhesions between the iris and lens (posterior synechiae). Intraocular pressure may be increased or reduced.
Identifier: DOID:1407
Parent terms: is a panuveitis
Child terms with annotated genes: Behcet's disease (76); iritis (1); Acute Anterior Uveitis (6); Chronic Anterior Uveitis (1); iridocyclitis (4)
